GO term: lipoprotein lipase activator activity
Species: Canis lupus familiaris
Database: Gene Ontology annotations
Description: Binds to and increases the activity of a lipoprotein lipase, an enzyme that catalyzes of the hydrolysis of a lipid within a lipoprotein.
Identifier: GO:0060230
Parent terms: is a lipase activator activity
Aspect: molecular function
Evidence codes: IEA electronic annotation

Genes annotated directly (3):
- APOA5 (apolipoprotein A5): enables, IEA
- APOC2 (apolipoprotein C2): enables, IEA
- APOH (apolipoprotein H): enables, IEA
